pyridoxal phosphate catabolic process (GO:0032361)
Mus musculus, miEAA, GO Annotations indirect mature

microRNAs (3):
mmu-miR-181b-5p, mmu-miR-190a-5p, mmu-miR-1264-3p
